Gene list: HP_ABNORMAL_VISUAL_FIXATION
Species: Homo sapiens
Database: MSigDB 2026.2.Hs, Human Phenotype Ontology
Description: Abnormal visual fixation. Any anomaly in the process of ocular fixation, which is the maintaining of the visual gaze on a single location. []
Exact source: HP:0025404

Members (36):
AMPD2, ANKH, ASAH1, ASPA, ATF6, CCDC88A, CLCN3, CLP1, CNGA3, CNGB3, DNM1L, DPM1, GNAT2, INPP4A, ITPR1, LIM2, MAB21L1, OFD1, OPA1, OPN1LW, OPN1MW, PDE6C, PDE6H, PET100, PIGA,
PIGB, PTPN23, RANBP2, RNF13, RPGR, SLC39A8, SPOUT1, TEFM, VPS13D, VPS41, VPS4A
